Amphibacillus xylanus NBRC 15112: curated Gene Ontology annotations
Source: UniProt-GOA
Evidence codes: EXP inferred from experiment; ISS sequence or structural similarity

cytoplasm (cellular component, GO:0005737)
- ahpC (Alkyl hydroperoxide reductase C): located in, ISS

NADH-dependent peroxiredoxin activity (molecular function, GO:0102039)
- ahpC: enables, EXP PMID:10960086
